# CFD

Organism: Homo sapiens
Source: Harmonizome dataset Pathway Commons Protein-Protein Interactions
Set type: interacting protein
Association: protein-protein associations from low-throughput or high-throughput protein-protein interaction data
Measurement: association by data aggregation

complement factor D (adipsin). The protein encoded by this gene is a member of the trypsin family of peptidases. The encoded protein is a component of the alternative complement pathway best known for its role in humoral suppression of infectious agents. This protein is also a serine protease that is secreted by adipocytes into the bloodstream. Finally, the encoded protein has a high level of expression in fat, suggesting a role for adipose tissue in immune system biology. [provided by RefSeq, Jul 2008] (NCBI Entrez Gene Database, 1675)

Genes (131):
SERPING1, ITGB5, TTPAL, CFB, PCDH1, DGKG, CRB1, RYR2, KCNMA1, SACS, IGHG1, ZNF232, SLA2, PLAG1, DICER1, EXOC6, ATM, CFH, GFAP, KRT9, MYL4, PDZRN4, RESF1, NLRC4, CLCA2,
HP, TRAPPC11, ITIH1, JARID2, DDB1, KRT1, KLK3, ZNF292, CAMTA1, KRT5, AHSG, OR2T6, DERL1, RANBP3, NPHS1, SH3BP5, ADRA1B, GABBR1, CHKB, HBA2, PPBP, AP4E1, LDB3, F7, FGA,
SGO2, NCOA3, SORBS3, LAT, SLC1A5, ITGA2, CST3, PHC3, CDCP1, SCAF1, APOA4, TTN, GARIN5B, ETF1, DCD, KRT13, ALB, TIAM1, CROT, CNOT1, APOE, ST13, FN1, TTR, GRAP2,
GCN1, TLN2, SERPINF2, SPAST, APOC3, SCN5A, KIAA0232, PF4V1, KRT14, DMD, PEG3, F2, THRAP3, CABLES1, APOC1, SLC25A13, AGA, RLF, UBC, IGDCC4, RANBP2, SPATA31A7, PALB2, OR8D2, C4A,
HDHD2, PRSS3P2, OBSL1, APOA2, OR3A2, PCED1B, AP1M1, CEP44, APOC2, PDE4B, SETX, AMPD3, KRT6B, HPX, MYLK3, KRT16, QTRT2, PLA2G4F, CACNA1I, APOA1, SLC9A8, TSC22D1, KRT6A, C3, GJC2,
CDC45, IGKC, PRSS3, MIA2, KRT10, GSN

Link: http://www.ncbi.nlm.nih.gov/gene/1675
